Organism: Danio rerio
Source: Alliance of Genome Resources disease annotations
Evidence codes: IEA electronic annotation

Associated genes (2):
- atcaya (ATCAY kinesin light chain interacting caytaxin a): implicated via orthology, IEA based on ATCAY (Hsa), Atcay (Mmu)
- atcayb (ATCAY kinesin light chain interacting caytaxin b): implicated via orthology, IEA based on ATCAY (Hsa), Atcay (Mmu)

Disease: Cayman type cerebellar ataxia
An autosomal recessive cerebellar ataxia characterized by marked autosomal recessive inheritance, psychomotor retardation, cerebellar dysfunction including nystagmus, intention tremor, dysarthria, and wide-based ataxic gait, hypotonia and the absence of retinal abnormalities that has material basis in mutation in the ATCAY gene on chromosome 19p13.3.
Identifier: DOID:0060694
Synonyms: ATCAY; ATCAY-RELATED CONDITION; Cayman ataxia; Cayman cerebellar ataxia
Parent terms: is a autosomal recessive cerebellar ataxia
